Set: PMC2749725__F1
Species: Homo sapiens
Database: Harmonizome dataset PFOCR Pathway Figure Associations 2023
Description: Coverage of the insulin receptor signaling pathway (Pathway Figure Optical Character Recognition, )
Study: PMC2749725
Link: https://pfocr.wikipathways.org/figures/PMC2749725__F1.html
Set type: pathway

Genes (9):
BAD, CRAT, CRK, GRB10, GRB2, MTOR, PDK1, PTEN, RS1
